PMC8649871-EMMM-13-e14887-s008.xlsx-MOS-directed Decay Genes-Dataset EV1 Human MOS-directed Decay Genes During Oocyte Maturation Using RNA-seq MOS
Homo sapiens, Enrichr library Rummagene kinases

Study: PMC8649871
Set type: gene sets mined from supplementary tables of open-access papers
Resource: https://rummagene.com/

Genes (1918):
AAAS, AAMDC, AASDH, AATF, ABCB4, ABCC6, ABCD4, ABCF2, ABCF2-H2BK1, ABCF3, ABHD11, ABHD12, ABHD14A, ABHD5, ABR, ABT1, ACAA1, ACACA, ACADVL, ACAT1, ACO2, ACOT13, ACOT4, ACOT8, ACOT9,
ACTG1, ACTG2, ACYP2, ADA, ADAM10, ADAM19, ADARB2, ADCK5, ADH5, ADI1, ADIPOR1, ADPGK, ADPRM, ADSL, AEBP2, AGK, AGPAT2, AGR2, AGTRAP, AHCY, AHCYL2, AHRR, AIDA, AIP, AK3,
AKR1A1, AKR1B1, AKR1B10, AKR1B15, AKR1E2, AKR7A2, AKR7A3, AKR7L, ALDH1A2, ALDH1L1, ALDH7A1, ALDOA, ALG1, ALG14, ALG1L2, ALG3, ALG6, ALG8, ALKBH2, ALKBH3, ALKBH4, ALKBH5, ALYREF, AMBP, ANAPC16,
ANAPC5, ANAPC7, ANGEL2, ANKH, ANKRD40CL, ANKS4B, ANTKMT, ANXA11, ANXA7, AP1M1, AP1M2, AP1S3, AP2M1, AP2S1, AP3S2, APEX2, APH1B, APMAP, APOC1, APOO, APRT, APTX, ARF3, ARF4, ARFIP2,
ARG2, ARHGAP19, ARL16, ARL2, ARL2BP, ARL6, ARL6IP1, ARMC2, ARPC1A, ARPC3, ARPP19, ARRDC1, ART5, ASB2, ASF1A, ASGR1, ATAD1, ATAD3A, ATAD3B, ATAD3C, ATG101, ATG16L2, ATG4B, ATG4C, ATG7,
ATOX1, ATP13A2, ATP1B3, ATP2B2, ATP5F1A, ATP5F1C, ATP5F1D, ATP5IF1, ATP5MC1, ATP5MF, ATP5MG, ATP5MGL, ATP5MJ, ATP5MK, ATP5PB, ATP5PO, ATP6AP1, ATP6AP2, ATP6V0E1, ATP6V0E2, ATP6V1B2, ATP6V1E1, ATP6V1F, ATP6V1H, ATP9B,
ATPAF2, ATPSCKMT, ATRAID, AUH, AUP1, AURKAIP1, AURKB, AVEN, AVPI1, B2M, B3GALNT1, B3GNT4, B4GALT1, B4GALT7, B9D1, B9D2, BAALC, BABAM2, BACE1, BANF1, BATF3, BBIP1, BCAP31, BCAS2, BCS1L,
BDH2, BET1, BFSP2, BHLHE40, BICDL1, BLOC1S2, BLOC1S5, BMP15, BMP2K, BMP6, BNIP3, BOLA1, BOLA3, BORCS5, BRD9, BRIX1, BRK1, BRMS1, BSDC1, BTD, BTF3L4, BUB3, BUD23, BUD31, BYSL,
C1QBP, C1QTNF4, CAB39, CACNA1C, CACYBP, CALB1, CALHM4, CALM2, CALM3, CALN1, CAMKMT, CAPN13, CAPZA2, CARD19, CASP2, CASP9, CATSPERG, CAVIN3, CBLN4, CCDC106, CCDC12, CCDC124, CCDC13, CCDC157, CCDC167,
CCDC60, CCDC81, CCHCR1, CCL20, CCL24, CCM2, CCNB1IP1, CCNB2, CCNC, CCNH, CCR3, CCS, CCSER1, CCT4, CCT6A, CCT7, CCZ1, CCZ1B, CD320, CD36, CD37, CD47, CD59, CD63, CD81,
CD83, CD9, CDA, CDADC1, CDC123, CDC26, CDC42EP3, CDC42SE1, CDC42SE2, CDH12, CDK5, CDKN3, CDNF, CDV3, CEBPB, CELA1, CELA3A, CELA3B, CENPM, CENPP, CENPV, CENPW, CEP20, CERS4, CERS5,
CETN2, CETN3, CFAP251, CFAP58, CFAP68, CFAP95, CFD, CGREF1, CHCHD5, CHCHD6, CHCHD7, CHEK2, CHIC2, CHID1, CHMP1A, CHMP2A, CHMP5, CHMP7, CHST13, CHST4, CHTOP, CIAO1, CIAO2A, CINP, CIRBP,
CKB, CKMT2, CKS1B, CKS2, CLDN10, CLDN11, CLEC10A, CLEC3A, CLEC4C, CLK4, CLN3, CLN5, CLPB, CLTA, CLTB, CMC1, CNDP2, CNIH4, COA3, COA6, COA8, COG4, COG8, COL18A1, COL28A1,
COL9A3, COMMD1, COMMD10, COMMD4, COMMD5, COMMD7, COP1, COPE, COPS3, COPS4, COPS6, COPS9, COPZ1, COQ2, COQ3, COQ5, COQ9, COX14, COX16, COX17, COX4I1, COX4I2, COX5A, COX5B, COX6A1,
COX6C, COX7A2, COX7A2P2, COX7B, COX8C, COXFA4, CPA1, CPA2, CPNE9, CPPED1, CPSF3, CPSF4L, CPSF6, CRIPT, CRISPLD2, CRMP1, CRTC3, CRY2, CRYBG2, CSE1L, CSRP1, CTNNA2, CTNNBL1, CTSA, CTSD,
CTSH, CTSL, CTSV, CUEDC2, CUTA, CUTC, CYB5A, CYC1, CYP2E1, CYP2R1, CYP46A1, CYP4B1, CYP7B1, CYREN, CYRIB, CYSTM1, CYTH2, CZIB, DAB1, DAD1, DALRD3, DBI, DCAF13, DCAF4, DCAF4L1,
DCAF4L2, DCLRE1C, DCTN2, DCTPP1, DCXR, DDB2, DDHD2, DDIT3, DDRGK1, DDX31, DDX39A, DDX4, DDX41, DEAF1, DECR1, DECR2, DEDD2, DEGS1, DEGS2, DENND1C, DERL1, DERL3, DESI1, DGCR6, DGCR6L,
DHCR24, DHODH, DHPS, DHRS1, DHRS11, DHRS7B, DHRSX, DHX15, DHX58, DIP2B, DISC1, DLL3, DMAC1, DMAP1, DMGDH, DMKN, DNAAF2, DNAJA1, DNAJA4, DNAJB6, DNAJB9, DNAJC18, DNAJC19, DNPEP, DNPH1,
DNTTIP1, DOCK8, DOK5, DOLK, DPCD, DPEP1, DPF2, DPH3, DPH3P1, DPM1, DPM2, DPM3, DPY19L4, DPY30, DRAM2, DRAP1, DRC8, DRG1, DTD1, DTYMK, DUS1L, DUSP11, DUSP12, DUSP22, DUSP5,
DUSP7, DVL1, DVL1P1, DYNAP, DYNC2I2, DYNC2LI1, DYNLL1, DYNLRB1, DYNLRB2, DYNLT1, DYRK4, E2F4, EAF2, EBNA1BP2, EBPL, ECHDC1, ECHS1, ECI1, ECI2, ECSIT, EDF1, EEF1A1, EEF1A1P5, EEF1AKMT1, EEF1E1,
EEF2KMT, EFNA4, EGF, EGFL7, EID1, EID3, EIF1AD, EIF1B, EIF2B3, EIF2D, EIF3D, EIF3E, EIF3G, EIF3H, EIF3M, EIF4A3, EIF4H, EIF6, EIPR1, ELANE, ELMOD2, ELOB, ELOC, ELOF1, ELOVL2,
ELP3, ELP4, ELP6, EMC2, EMC3, EMC7, EMG1, ENO1, ENY2, EPCAM, EPHX1, ERAL1, ERCC1, ERG28, ERGIC1, ERH, ERI3, ERLN, ERVFRD-1, ESD, ESYT1, ETFRF1, ETNK2, ETNPPL, ETS1,
EXOSC1, EXOSC2, EXOSC6, EXOSC8, EYA2, F2, FABP5, FABP5P3, FADS3, FAHD2A, FAHD2B, FAIM, FAM117B, FAM149B1, FAM162A, FAM174A, FAM174B, FAM174C, FAM216A, FAM221A, FAM227B, FAM228A, FAM229B, FAM25A, FAM25C,
FAM25G, FAM32A, FAM3B, FAM50A, FAM86B1, FAM86B2, FAR1, FARSA, FASTKD3, FASTKD4, FBH1, FBLN5, FBP2, FBXL6, FBXO15, FBXO22, FBXO36, FBXO4, FBXO6, FBXO8, FBXW12, FBXW9, FEN1, FGD5, FH,
FHIT, FHL3, FIBCD1, FIBP, FIGLA, FIS1, FKBP2, FKBP6, FKBPL, FLVCR2, FLYWCH2, FNDC4, FOXK2, FOXR1, FSD1, FTH1, FTSJ1, FUCA1, FUNDC1, FXN, G6PD, GABARAPL2, GABRP, GAD1, GADD45GIP1,
GAL, GALK1, GALNT14, GALNT18, GAMT, GAS6, GATD3, GBE1, GC, GCAT, GCHFR, GCLC, GDF9, GEMIN2, GEMIN7, GET1, GET3, GFER, GFPT2, GFRA3, GFUS, GGCX, GGH, GGT1, GGT2P,
GGT3P, GGTLC1, GGTLC2, GGTLC3, GHITM, GIN1, GINS2, GK5, GLA, GLB1L2, GLMN, GLO1, GLRX, GLRX2, GLRX5, GLYATL3, GML, GMPPA, GMPR, GNAI3, GNAS, GOSR2, GOT1, GPAA1, GPC1,
GPKOW, GPR137B, GPR160, GPS1, GPX1, GPX4, GRAMD1A, GRHPR, GRIA1, GRK4, GRK6, GRWD1, GSAP, GSR, GSS, GSTK1, GSTM3, GSTO1, GSTP1, GSTZ1, GTF2B, GTF2E1, GTF2E2, GTF2H2, GTF2H2C,
GTF2H2C_2, GTF2H5, GTF3A, GTF3C6, GTSF1, GUK1, GUSB, GYG1, H2BC13, HACE1, HACL1, HADH, HADHB, HAGH, HARBI1, HARS1, HAT1, HAUS3, HAX1, HBP1, HBQ1, HCCS, HDC, HDDC2, HEXB,
HEXIM2, HIBCH, HIF3A, HIGD1C, HIKESHI, HIP1, HIPK4, HMCES, HMG20A, HMGCL, HMGN1, HMOX2, HNRNPH2, HPS3, HRAS, HSBP1, HSCB, HSPA13, HSPA14, HSPA1A, HSPA1B, HSPA1L, HSPA8, HSPE1, HTRA2,
HYLS1, IAH1, ID1, IDH2, IDH3A, IDH3B, IDH3G, IER2, IFI27, IFI27L1, IFI27L2, IFT52, IFT57, IFTAP, IGFBP1, IGFBP6, IGSF9, IL17B, IL34, IL3RA, IL9, ILF2, IMP3, IMP4, IMPA2,
IMPACT, INAFM1, INCA1, ING1, INO80C, INPP1, INSC, INSIG2, INTS10, INTS12, IQCB1, IRGM, ISCU, ISG20, ITGB1BP1, ITIH1, ITM2B, JAM2, JKAMP, JMJD6, JOSD2, JPT1, JUND, KARS1, KASH5,
KCNE2, KCNIP4, KCNN4, KCNS3, KDELR3, KDSR, KGD4, KHK, KIF22, KIFBP, KLHDC9, KLHL12, KNSTRN, KPNA2, KPTN, KRT10, KRT19, KYAT3, KYNU, LACTB2, LAMTOR1, LAMTOR2, LAMTOR3, LAMTOR4, LAP3,
LAPTM4A, LCMT1, LDHA, LDHC, LEPROTL1, LETMD1, LGALS1, LGALS4, LGALS8, LHFPL3, LHX4, LIMD2, LIN7B, LIPT1, LIPT2, LMAN2L, LMO1, LMO3, LOXL1, LRMDA, LRPAP1, LRR1, LRRC40, LRRC47, LRRC61,
LRRIQ3, LSM1, LSM10, LSM2, LSM3, LSM4, LSM5, LSM6, LYPD5, LYPLA1, LYPLAL1, LYRM1, LYRM9, LYSMD4, MAD2L1BP, MAGOHB, MAJIN, MALSU1, MANBAL, MAP1LC3A, MAP1LC3B, MAP1LC3B2, MAP2K2, MAP3K6, MAP3K7CL,
MAP4K1, MAP6D1, MAPK12, MARVELD1, MATK, MATN2, MB21D2, MBIP, MBP, MCAT, MCEE, MCM7, MCMBP, MCOLN1, MCTS1, MCUB, MDH1, MDH1B, MEA1, MEAF6, MED11, MED20, MED21, MED27, MED29,
MED4, MED7, MEGF11, MEGF6, MEI1, MEIS3, MEIS3P1, MEIS3P2, METAP1, METTL1, METTL18, METTL22, METTL23, METTL25, METTL26, METTL5, MFAP3, MFF, MFSD12, MFSD8, MGAT5, MGMT, MGST1, MICALL2, MICOS13,
MICU2, MINPP1, MIX23, MKKS, MLF1, MLH1, MLLT1, MMAB, MME, MND1, MOAP1, MOB2, MORF4L2, MORN2, MOS, MOSPD1, MPC1, MPDU1, MPHOSPH6, MPV17L2, MRFAP1, MRFAP1L1, MRNIP, MRPL11, MRPL13,
MRPL14, MRPL15, MRPL16, MRPL17, MRPL20, MRPL21, MRPL22, MRPL23, MRPL24, MRPL27, MRPL28, MRPL32, MRPL34, MRPL36, MRPL37, MRPL39, MRPL40, MRPL41, MRPL42, MRPL43, MRPL47, MRPL50, MRPL51, MRPL52, MRPL54,
MRPL55, MRPL57, MRPL58, MRPS11, MRPS12, MRPS14, MRPS15, MRPS18C, MRPS2, MRPS21, MRPS23, MRPS25, MRPS28, MRPS30, MRPS6, MRPS7, MRPS9, MRRF, MSRB1, MSRB2, MT1X, MT2A, MTCH1, MTERF3, MTFMT,
MTFR1L, MTFR2, MTG2, MTLN, MTRES1, MTRR, MTX1, MTX2, MUC20, MUL1, MUTYH, MVB12A, MVP, MYCBP, MYDGF, MYG1, MYH13, MYL11, MYL12A, MYL12B, MYL4, MYL6, MYO1D, MYOM2, NAA10,
NAA11, NAA38, NADK2, NAPA, NAPB, NARF, NAT1, NAT2, NCK2, NCLN, NCSTN, NDUFA1, NDUFA10, NDUFA11, NDUFA12, NDUFA2, NDUFA3, NDUFA5, NDUFA7, NDUFA8, NDUFA9, NDUFAB1, NDUFAF1, NDUFAF3, NDUFAF4,
NDUFAF6, NDUFAF7, NDUFAF8, NDUFB1, NDUFB10, NDUFB11, NDUFB2, NDUFB3, NDUFB4, NDUFB5, NDUFB6, NDUFB7, NDUFC1, NDUFS3, NDUFS5, NDUFS6, NDUFS7, NDUFS8, NDUFV1, NDUFV3, NECAB1, NECAP1, NECAP2, NEDD8, NEIL2,
NEK6, NENF, NEURL1, NFKB1, NFKBIB, NFU1, NGLY1, NHP2, NICN1, NIPSNAP2, NIT2, NKD2, NKIRAS1, NLRP12, NLRP2, NLRP5, NLRP7, NME4, NME5, NOAZFP, NOC4L, NOL12, NOP53, NOPCHAP1, NOSIP,
NPAS1, NPM1, NR2C2AP, NR2E3, NRG1, NSDHL, NSF, NSMCE1, NSMCE3, NSUN3, NT5C3B, NT5M, NTAN1, NTHL1, NTMT1, NTPCR, NUBP1, NUDC, NUDT1, NUDT10, NUDT11, NUDT16L1, NUDT2, NUDT5, NUDT7,
NUMA1, NUP35, NUP54, NUP85, NUP93, NUTF2, NXPH1, NXT1, OARD1, OCA2, OCEL1, OCM, OCM2, OGFOD3, OLFM4, OLFML1, ORAI1, ORC4, ORMDL1, OSBP2, OSCP1, OSER1, OSGEPL1, OSR2, OST4,
OSTC, OSTF1, OXSM, OXT, PABPC1L, PACC1, PACRGL, PAFAH1B3, PAICS, PANK1, PAOX, PAQR5, PARG, PARK7, PARP2, PARVB, PAXX, PBK, PBX1, PCCB, PCGF1, PCID2, PCYT2, PDCD10, PDCD2L,
PDCD5, PDCL, PDCL3, PDE6D, PDE9A, PDF, PDGFA, PDGFRL, PDHA1, PDIK1L, PDLIM7, PDPK1, PDPK2P, PDPN, PDXK, PEBP4, PEX16, PEX19, PEX2, PEX3, PEX7, PFDN2, PGA3, PGA4, PGA5,
PGAM1, PGAM4, PGLS, PGM2, PGM3, PHKG2, PHPT1, PHYHD1, PID1, PIERCE1, PIERCE2, PIGH, PIGK, PIGP, PIGT, PIGU, PIGV, PIH1D1, PIN1, PISD, PITHD1, PKD1L3, PKM, PKN1, PLA2G12A,
PLA2G12B, PLA2G4C, PLA2G6, PLAA, PLAAT3, PLB1, PLCD3, PLCXD1, PLD3, PLEKHB1, PLGRKT, PLPP2, PLPP4, PLPPR1, PLRG1, PLXNA3, PMF1, PMF1-BGLAP, PMPCB, PMVK, POC1A, POLD2, POLDIP2, POLE2, POLE3,
POLE4, POLG2, POLR2B, POLR2C, POLR2E, POLR2F, POLR2G, POLR2I, POLR2L, POLR2M, POLR3H, POLR3K, POMP, PON3, POP4, POP5, POP7, POSTN, PPA2, PPIC, PPIE, PPIF, PPIL1, PPOX, PPP1R11,
PPP1R16A, PPP1R7, PPP2R1B, PPP3CB, PPP3CC, PPT1, PPY, PQBP1, PRDX1, PRDX5, PRDX6, PRELID1, PRIM2, PRKAG1, PRKAR1A, PRKD2, PRKRA, PRL, PRPF31, PRPSAP2, PRR16, PRR5, PRR5L, PRSS27, PRXL2C,
PSMA1, PSMA3, PSMA6, PSMB1, PSMB3, PSMB7, PSMC5, PSMD6, PSMD8, PSME1, PSMG2, PSMG3, PSTK, PSTPIP1, PTH2, PTPN6, PTS, PYGM, PYROXD1, QDPR, QRSL1, RAB11A, RAB11B, RAB13, RAB18,
RAB1A, RAB21, RAB7A, RABAC1, RABIF, RABL3, RAD51, RAD51C, RAD54L, RALB, RALY, RALYL, RAMP1, RANBP1, RARB, RARRES2, RASGRF1, RBCK1, RBKS, RBM11, RBM4B, RBMS2, RBMX, RBX1, RCL1,
RCN2, RDH14, REC114, RECQL4, REEP5, REEP6, RER1, REX1BD, RFC2, RFC4, RFXANK, RGCC, RGS10, RGS14, RGS19, RHBDD2, RHEB, RHNO1, RHOG, RIBC1, RIDA, RIIAD1, RIOK2, RLN1, RLN2,
RMDN1, RMI2, RMND1, RNASEH2A, RNASEH2C, RNASET2, RNF113A, RNF114, RNF130, RNF139, RNF14, RNF166, RNF181, RNF187, RNF2, RNF7, RNFT1, RNH1, ROMO1, ROPN1L, RPA2, RPAIN, RPE, RPEL1, RPL14,
RPL19, RPL23, RPL34, RPL36A, RPL36AL, RPL39L, RPL6, RPP30, RPP40, RPS6KA1, RRAGB, RRP1, RRP36, RRP7A, RRP7BP, RRP9, RSL24D1, RSPH14, RSPH9, RSRP1, RTCB, RTKN2, RTN1, RTN3, RUMY1,
RUMY2, RUMY3, RUMY4, RUVBL1, RUVBL2, RXRB, SAMD12, SAMD3, SAMM50, SAP18, SAR1A, SARAF, SARDH, SAT1, SAYSD1, SBK3, SC5D, SCAND1, SCEL, SCGB3A2, SDC2, SDF2, SDF2L1, SDHA, SDHAF2,
SDHAF3, SDHAF4, SDHB, SDHD, SDR42E1, SDS, SEC22C, SEC23B, SEC61G, SELENOK, SELENOM, SELENOT, SENP8, SEPHS2, SERF2, SERP1, SERPINB5, SERPINF1, SERPINI1, SERTM1, SF3A3, SF3B5, SFR1, SFXN4, SGCB,
SGF29, SH3BGR, SHARPIN, SHC2, SHISA8, SHKBP1, SHLD1, SIAH1, SIGIRR, SIL1, SIRT3, SKA2, SKA3, SKIC8, SKP1, SLBP, SLC16A8, SLC25A11, SLC25A12, SLC25A14, SLC25A17, SLC25A39, SLC25A4, SLC25A5, SLC27A2,
SLC27A5, SLC30A5, SLC33A2, SLC35A2, SLC35A5, SLC35B1, SLC35D2, SLC38A9, SLC39A3, SLC39A4, SLC3A1, SLC3A2, SLC41A3, SLC66A3, SLC9A3, SLCO2A1, SLIRP, SLIT3, SLX9, SMARCAL1, SMIM1, SMIM13, SMIM19, SMIM20, SMIM26,
SMIM30, SMIM7, SMN1, SMN2, SMUG1, SNAPC5, SNF8, SNRNP25, SNRNP35, SNRNP40, SNRPA1, SNRPE, SNTA1, SNTG2, SNU13, SNX17, SNX25, SNX3, SNX8, SOD1, SOD2, SPAG16, SPAG7, SPART, SPATA6L,
SPATC1L, SPC25, SPCS1, SPESP1, SPG21, SPINK2, SPINK8, SPINT1, SPRYD7, SQOR, SRA1, SRD5A1, SRM, SRP14, SRP19, SRP54, SRP68, SRP9, SRRD, SRSF12, SRSF2, SRSF9, SSBP2, SSR4, ST8SIA1,
STAG3, STIMATE, STMN1, STN1, STRADB, STRN4, STUB1, STX12, STX3, STX4, STX5, STX8, SUB1, SUCLA2, SUCLG2, SUMO1, SUMO3, SUPT4H1, SUPV3L1, SURF1, SURF2, SUSD4, SVBP, SWI5, SYCP2L,
SYS1, TADA2B, TAF12, TAF8, TAF9, TATDN1, TBC1D17, TBC1D7, TBCCD1, TCEA2, TCF15, TCL1A, TCL1B, TCP11, TCTA, TCTN1, TCTN3, TDP2, TEAD2, TECR, TEDC2, TEFM, TEKT5, TESC, TEX101,
TEX264, TEX30, TFPT, TGFBR1, THAP12, THAP7, THNSL1, THRSP, THTPA, TIAL1, TIMCC, TIMD4, TIMM10, TIMM13, TIMM17A, TIMM17B, TIMM22, TIMM8A, TIMM9, TIMMDC1, TIMP2, TINF2, TJP3, TK1, TKTL1,
TLE1, TLE6, TM2D3, TM9SF2, TMA7, TMA7B, TMBIM4, TMCO1, TMED1, TMED10, TMED2, TMED3, TMED5, TMEFF2, TMEM115, TMEM125, TMEM126A, TMEM141, TMEM143, TMEM147, TMEM14A, TMEM14B, TMEM14C, TMEM14DP, TMEM14EP,
TMEM160, TMEM179B, TMEM18, TMEM185B, TMEM203, TMEM205, TMEM208, TMEM219, TMEM229B, TMEM231, TMEM243, TMEM248, TMEM252, TMEM254, TMEM255B, TMEM260, TMEM33, TMEM50A, TMEM53, TMEM54, TMEM61, TMEM68, TMEM80, TMOD1, TMPO,
TMX2, TNFRSF11B, TNNC1, TNNI3, TNNT2, TOE1, TOLLIP, TOMM22, TOP1MT, TOR3A, TPD52, TPD52L2, TPGS2, TPI1, TPM1, TPMT, TPRG1, TPRKB, TRA2A, TRAIP, TRAPPC13, TRAPPC2L, TRAPPC4, TRAPPC6A, TRIAP1,
TRIM13, TRIM37, TRIM39, TRIR, TRMO, TRMT1, TRMT44, TRMU, TRPM5, TRUB2, TSACC, TSEN15, TSEN34, TSFM, TSG101, TSLIG1, TSPAN13, TSPAN14, TSPAN3, TSPAN7, TSPYL1, TSPYL6, TSR3, TSTD3P, TTC17,
TTC39C, TTC8, TTI2, TTLL9, TUBA1A, TUBA1B, TUBA1C, TUBA3C, TUBA3D, TUBB3, TUBB4B, TUFM, TUFT1, TVP23A, TVP23B, TVP23C, TVP23C-CDRT4, TWIST1, TXN, TXNDC12, TXNDC9, TXNL1, TXNL4A, TXNL4B, TXNRD2,
TYK2, TYW5, U2AF1, UAP1, UBE2A, UBE2C, UBE2D1, UBE2E2, UBE2E3, UBE2F, UBE2G1, UBE2M, UBE2N, UBE2NL, UBE2S, UBE2V2, UBL7, UBXN1, UBXN6, UBXN8, UCHL1, UCMA, UFC1, UFD1, ULK4,
UMAD1, UMPS, UNC13C, UNC13D, UNC50, UNK, UPP1, UPRT, UQCC1, UQCC2, UQCC4, UQCC5, UQCR10, UQCR11, UQCRC2, UQCRQ, USB1, USP50, UTP11, UTP18, UXT, VAMP4, VAMP8, VAPA, VAPB,
VDAC2, VDAC3, VMA12, VMA22, VMAC, VPS13C, VPS25, VPS26B, VPS28, VPS29, VPS35L, VPS37A, VPS4A, VRK1, VWA5A, VWF, WASHC3, WDR18, WDR25, WDR26, WDR4, WDR41, WDR46, WDR49, WDR53,
WDR54, WDR74, WFDC10A, WFDC10B, WRAP73, WSCD1, XRCC6, XTBD1, YARS2, YIF1A, YIF1B, YIPF1, YIPF2, YIPF3, YJU2, YRDC, YTHDF1, YWHAE, ZAR1, ZAR1L, ZBTB48, ZBTB7C, ZC2HC1B, ZDHHC1, ZDHHC12,
ZDHHC2, ZDHHC24, ZDHHC3, ZDHHC4, ZFAND2A, ZFAND2B, ZFAND6, ZFP2, ZFP62, ZFYVE19, ZFYVE21, ZGLP1, ZGRF1, ZMAT5, ZMYND19, ZNF136, ZNF207, ZNF22, ZNF267, ZNF385B, ZNF394, ZNF473, ZNF706, ZNF775, ZNF846,
ZNF878, ZNF880, ZNG1A, ZNG1B, ZNG1C, ZNG1E, ZNG1F, ZNHIT1, ZNHIT2, ZNRD2, ZP1, ZP2, ZP3, ZPR1, ZSCAN5A, ZSCAN5B, ZSCAN5C, ZSCAN5DP
